Organism: Homo sapiens
Source: Alliance of Genome Resources disease annotations
Evidence codes: IAGP association of genotype and phenotype

Associated genes (1):
- GPR68 (G protein-coupled receptor 68): implicated, IAGP

Disease: amelogenesis imperfecta type 2A6
An amelogenesis imperfecta that is characterized by enamel of normal thickness that is hypomineralized and has a mottled appearance and that has material basis in homozygous mutation in the G protein-coupled receptor-68 (GPR68) on chromosome 14q32.
Identifier: DOID:0080960
Synonyms: AI2A6; Amelogenesis Imperfecta Hypomaturation Type, 2A6; Amelogenesis Imperfecta, Hypomaturation Type, IIA6
Parent terms: is a autosomal recessive disease; is a Amelogenesis Imperfecta Hypomaturation Type
